Organism: Caenorhabditis elegans
Source: WormEnrichr library GO Biological Process AutoRIF
Set type: genes linked to the term through PubMed papers that mention both

Genes (238):
lin-26, cdh-3, hsp-12.6, sup-35, gex-3, ser-4, acox-1.1, pha-4, mdl-1, unc-73, peb-1, src-2, ceh-2, lit-1, pad-2, daf-28, nhr-48, unc-94, lin-35, tam-1, apx-1, mec-8, rft-1, ins-4, pkc-3,
sfa-1, ins-3, tbx-35, unc-49, mxl-1, Y76B12C.3, ets-4, lin-32, unc-52, egl-43, fem-3, hpl-1, ifb-2, lpd-3, ifc-2, unc-53, sod-3, nas-4, baf-1, wee-1.1, mab-9, egl-5, egl-3, rib-1, dsh-2,
end-1, hsp-70, let-413, gck-1, ceh-19, ins-5, lin-12, fath-1, daf-2, ceh-22, sym-3, unc-61, cdc-25.1, mrck-1, nas-12, ceh-43, nas-7, ins-6, age-1, pie-1, unc-25, skn-1, tra-2, mab-3, nhr-40,
cpz-1, rib-2, bre-5, elt-3, csk-1, sdz-23, ast-1, madd-2, mig-14, ooc-3, nmy-1, pop-1, alfa-1, sma-1, cdc-42, hbl-1, dlg-1, cyk-4, unc-101, wts-1, ins-7, ins-1, ins-35, ins-26, inx-3,
asp-3, cct-7, vang-1, atfs-1, sos-1, sup-37, srlf-30, hpl-2, efn-4, mrpl-36, kri-1, rpl-37A, src-1, skp-1, ins-33, daf-4, igdb-2, let-23, hcf-1, lin-23, hsf-1, pha-2, sqst-1, fat-7, lin-22,
nfya-1, myo-2, tbx-38, wrt-3, acs-1, cct-5, elt-7, mlt-10, ins-9, hlh-6, phat-5, Y8A9A.2, elt-2, flp-2, unc-18, sqv-1, lig-4, xbp-1, lon-1, cua-1, rft-2, unc-39, agef-1, let-60, die-1,
sax-7, lin-11, hlh-8, sym-4, sqv-8, unc-129, dig-1, daf-9, tbx-2, hmp-1, akt-1, kpc-1, clec-48, ajm-1, tbx-37, ceh-13, mel-11, lev-11, daf-12, fbn-1, ten-1, cyp-35B1, cuc-1, nfyb-1, let-526,
acs-2, sax-3, pyr-1, unc-40, unc-46, ges-1, sel-1, lin-3, pho-1, vha-8, erm-1, cul-1, kel-1, gex-2, unc-5, spc-1, sup-36, unc-34, svh-2, daf-36, cki-1, smg-1, ufd-2, acox-1.2, klf-3,
daf-16, sma-6, egl-45, ubc-18, dpy-2, elt-1, ooc-5, pha-1, zag-1, ari-1.1, hlh-30, unc-6, nas-39, egl-15, ins-18, dbl-1, zen-4, fbl-1, end-3, mes-4, scl-3, arf-1, let-363, ifg-1, ced-10,
tbx-43, unc-51, unc-47, eps-8, rpn-10, pal-1, mab-5, wve-1, mab-20, tra-1, nfyc-1, mes-2, lag-2

Gene list: digestive tract morphogenesis (GO:0048546)
